Organism: Arabidopsis thaliana
Source: Gene Ontology annotations
Aspect: biological process
Evidence codes: IMP mutant phenotype

Genes annotated directly (1):
- RPL (POX (plant homeobox) family protein): acts upstream of or within, IMP PMID:15155890

GO term: floral whorl morphogenesis
The process in which the anatomical structures of the floral whorl are generated and organized.
Identifier: GO:0048457
Parent terms: is a developmental process involved in reproduction; is a post-embryonic plant morphogenesis; part of floral whorl development; part of flower morphogenesis
